Disease: neurodegenerative disease
Species: Xenopus laevis
Database: Alliance of Genome Resources disease annotations
Description: A central nervous system disease that results in the progressive deterioration of function or structure of neurons.
Identifier: DOID:1289
Synonyms: central nervous system degenerative diseases; degenerative disease; Degenerative Neurologic Disease; degenerative neurologic diseases; Degenerative Neurologic Disorder; degenerative neurologic disorders
Parent terms: is a central nervous system disease; is a nervous system disease
Child terms with annotated genes: aceruloplasminemia (1); synucleinopathy (233); hereditary ataxia (180); pontocerebellar hypoplasia (39); childhood-onset neurodegeneration with brain atrophy (2); X-linked female-restricted neurodegenerative disorder with Parkinsonism and cognitive impairment (1); PEHO syndrome (3); neuronal intranuclear inclusion disease (2); neurodevelopmental disorder with regression, abnormal movements, loss of speech, and seizures (2); neurodegeneration with ataxia, dystonia, and gaze palsy, childhood-onset (1); agenesis of the corpus callosum with peripheral neuropathy (1); Huntington's disease-like 2 (1); neurodegeneration with brain iron accumulation (18); secondary Parkinson disease (1); olivopontocerebellar atrophy (11); motor neuron disease (191); demyelinating disease (230); multiple system atrophy (27); prion disease (24); tauopathy (534); Nervous System Heredodegenerative Disorders (939); Nervous System Paraneoplastic Syndromes (15); TDP-43 Proteinopathies (152); primary cerebellar degeneration (201); eye degenerative disease (378)
Further genes annotated only to more specific terms: 1943
Evidence codes: IEA electronic annotation

Associated genes (38):
- nhlrc2.L (NHL repeat containing 2 L homeolog): implicated via orthology, IEA based on NHLRC2 (Hsa)
- app.L (amyloid beta precursor protein L homeolog): implicated via orthology, IEA based on APP (Hsa)
- tardbp.L (TAR DNA binding protein L homeolog): implicated via orthology, IEA based on TARDBP (Hsa)
- letm1.S (leucine zipper-EF-hand containing transmembrane protein 1 S homeolog): implicated via orthology, IEA based on LETM1 (Hsa)
- slc5a6.L (solute carrier family 5 (sodium/multivitamin and iodide cotransporter), member 6 L homeolog): implicated via orthology, IEA based on SLC5A6 (Hsa)
- htt.L (huntingtin L homeolog): implicated via orthology, IEA based on HTT (Hsa)
- mapt.S (microtubule associated protein tau S homeolog): implicated via orthology, IEA based on MAPT (Hsa)
- fus.S (FUS RNA binding protein S homeolog): implicated via orthology, IEA based on FUS (Hsa)
- atxn1.L (ataxin 1 L homeolog): implicated via orthology, IEA based on ATXN1 (Hsa)
- atxn7.S (ataxin 7 S homeolog): implicated via orthology, IEA based on ATXN7 (Hsa)
- ar.L (androgen receptor L homeolog): implicated via orthology, IEA based on AR (Hsa)
- ewsr1.S (EWS RNA binding protein 1 S homeolog): implicated via orthology, IEA based on EWSR1 (Hsa)
- ewsr1.L (EWS RNA binding protein 1 L homeolog): implicated via orthology, IEA based on EWSR1 (Hsa)
- tardbp.S (TAR DNA binding protein S homeolog): implicated via orthology, IEA based on TARDBP (Hsa)
- ubqln1.S (ubiquilin 1 S homeolog): implicated via orthology, IEA based on UBQLN1 (Hsa)
- snca.L (synuclein alpha L homeolog): implicated via orthology, IEA based on SNCA (Hsa)
- agtpbp1.L (ATP/GTP binding carboxypeptidase 1 L homeolog): implicated via orthology, IEA based on AGTPBP1 (Hsa)
- gc.S (group-specific component (vitamin D binding protein) S homeolog): marker via orthology, IEA based on GC (Hsa)
- atxn1.S (ataxin 1 S homeolog): implicated via orthology, IEA based on ATXN1 (Hsa)
- ubqln1.L (ubiquilin 1 L homeolog): implicated via orthology, IEA based on UBQLN1 (Hsa)
- fus.L (FUS RNA binding protein L homeolog): implicated via orthology, IEA based on FUS (Hsa)
- atxn7.L (ataxin 7 L homeolog): implicated via orthology, IEA based on ATXN7 (Hsa)
- app.S (amyloid beta precursor protein S homeolog): implicated via orthology, IEA based on APP (Hsa)
- mapt.L (microtubule associated protein tau L homeolog): implicated via orthology, IEA based on MAPT (Hsa)
- snca.S (synuclein alpha S homeolog): implicated via orthology, IEA based on SNCA (Hsa)
- epo.S (erythropoietin S homeolog): implicated via orthology, IEA based on EPO (Hsa)
- letm1.L (leucine zipper-EF-hand containing transmembrane protein 1 L homeolog): implicated via orthology, IEA based on LETM1 (Hsa)
- epo.L (erythropoietin L homeolog): implicated via orthology, IEA based on EPO (Hsa)
- slc25a42.S (solute carrier family 25 member 42 S homeolog): implicated via orthology, IEA based on SLC25A42 (Hsa)
- agtpbp1.S (ATP/GTP binding carboxypeptidase 1 S homeolog): implicated via orthology, IEA based on AGTPBP1 (Hsa)
- htt.S (huntingtin S homeolog): implicated via orthology, IEA based on HTT (Hsa)
- slc25a42.L (solute carrier family 25 member 42 L homeolog): implicated via orthology, IEA based on SLC25A42 (Hsa)
- eif2ak2.L (eukaryotic translation initiation factor 2 alpha kinase 2 L homeolog): implicated via orthology, IEA based on EIF2AK2 (Hsa)
- ireb2.L (iron responsive element binding protein 2 L homeolog): implicated via orthology, IEA based on IREB2 (Hsa)
- atxn3.S (ataxin 3 S homeolog): implicated via orthology, IEA based on ATXN3 (Hsa)
- dnajb1.L (DnaJ heat shock protein family (Hsp40) member B1 L homeolog): implicated via orthology, IEA based on DNAJB1 (Hsa)
- atxn10.L (ataxin 10 L homeolog): implicated via orthology, IEA based on ATXN10 (Hsa)
- atxn3.L (ataxin 3 L homeolog): implicated via orthology, IEA based on ATXN3 (Hsa)
